# oligopeptide transmembrane transport

Organism: Gallus gallus
Source: Gene Ontology annotations
Aspect: biological process
Evidence codes: IEA electronic annotation

The process in which an oligopeptide is transported across a membrane. Oligopeptides are molecules that contain a small number (2 to 20) of amino-acid residues connected by peptide linkages.

Genes annotated directly (3):
- ABCB9 (ATP binding cassette subfamily B member 9): involved in, IEA
- SLC15A1 (solute carrier family 15 member 1): involved in, IEA
- TAP2 (transporter 2, ATP binding cassette subfamily B member, MHCB region): involved in, IEA

Further genes annotated to more specific terms (8):
MFSD1, SLC15A4, SLC25A40, SLC25A39, ABCC5, ABCC1, SLC15A2, ABCB10

Identifier: GO:0035672
Synonyms: oligopeptide membrane transport
Parent terms: is a oligopeptide transport; is a transmembrane transport
Child terms with annotated genes: dipeptide transmembrane transport (3); tripeptide transmembrane transport (4); oligopeptide export from mitochondrion (1); oligopeptide import across plasma membrane (2)
